Gene set: Metabolism Of Folate And Pterines R-HSA-196757
Species: Homo sapiens
Database: Enrichr library Reactome 2022
Set type: genes taking part in a curated pathway
Resource: https://reactome.org/download-data

Genes (17):
ALDH1L1, ALDH1L2, DHFR, DHFR2, FOLR2, FPGS, MTHFD1, MTHFD1L, MTHFD2, MTHFD2L, MTHFR, SHMT1, SHMT2, SLC19A1, SLC25A32, SLC46A1, ST20-MTHFS
